ICD10:K831
Homo sapiens, DISEASES (Jensen lab), knowledge channel; confidence from 1 to 5

Genes annotated directly (1):
- ABCC2 (ATP binding cassette subfamily C member 2): confidence 5, MedlinePlus

Genes annotated directly: confidence 4, UniProtKB-KW (15):
AKR1D1, AMACR, CYP7B1, HSD3B7, KIF12, MYO5B, PSKH1, SEMA7A, SLC25A13, SLC51A, TJP2, USP53, VPS33B, VPS50, ZFYVE19

Genes annotated directly: confidence 5, MedlinePlus | confidence 4, UniProtKB-KW (4):
ABCB11 ABCB4 ATP8B1 NR1H4
